Neuroendocrine cell, Undefined
Mus musculus, CellMarker 2.0

Cell Ontology: CL:0000165
Papers: Notch-1 regulates pulmonary neuroendocrine cell differentiation in cell lines and in transgenic mice. American journal of physiology. Lung cellular and molecular physiology 2006 (PMID 17028268)
Tissue: Undefined
Condition: normal

Marker genes (1):
- DOPA decarboxylase: experiment (PMID 17028268)
